Organism: Homo sapiens
Source: Enrichr library Rummagene signatures
Set type: gene sets mined from supplementary tables of open-access papers
Resource: https://rummagene.com/

Labelled down (974):
A4GNT, ABCA6, ABCB1, ABCC9, ABCG2, ABHD12B, ABHD14B, ABHD15, ABI3BP, ABO, ABRACL, ACADS, ACE, ACOD1, ACSL6, ACSS3, ACTR1A, ADAMTS14, ADD1, ADGRL3, ADH4, ADPRH, ADPRHL1, ADRA2A, ADRB1,
AFF2, AFP, AGMO, AGR2, AHRR, AIF1L, AIM2, AK3, AKR1B10, AKR1B15, ALDH1A1, ALDH1L1, ALDH2, ALX1, AMBP, ANGPT1, ANGPTL3, ANK3, ANKRD45, ANKRD7, ANO5, ANO9, ANTXR2, ANXA10, ANXA8,
ANXA8L1, AOC1, AP3S2, APAF1, APCDD1, APOA5, APOL6, ARC, AREG, ARHGAP25, ARL10, ARL13B, ARMCX5-GPRASP2, ARNT2, ARRDC4, ASAH2, ASAP3, ASB9, ASCL2, ASIC2, ASIC5, ASPN, ASS1, ASTN1, ASXL3,
ATG7, ATP2B2, ATP2B4, ATP6AP1, ATP6V1G2, BAALC, BANK1, BBOX1, BCAM, BCHE, BDH2, BFSP1, BICDL2, BIN1, BMP10, BMP4, BOLA2, BOLA2B, BORCS8-MEF2B, BPIFB1, BRD3, BRINP1, C1QTNF1, C1QTNF9, C1QTNF9B,
C1R, C3, C4A, C4B, C4B_2, C8A, CACNA1C, CACNB3, CACNG4, CADM1, CAPG, CAPN5, CARD14, CAV3, CCDC110, CCDC152, CCDC166, CCDC170, CCDC40, CCDC80, CCDC88B, CCL2, CCL20, CCN4, CCNG2,
CCNJL, CCNYL1, CCNYL2, CCNYL3, CCR1, CCR10, CD200, CD226, CD24, CD44, CD55, CDC25B, CDH3, CDK5RAP1, CDKN3, CEACAM1, CEACAM5, CEACAM6, CEACAM7, CELF5, CFAP141, CFAP221, CFH, CFHR1, CFHR2,
CGNL1, CH25H, CHAC1, CHFR, CHMP7, CHRM3, CHRNA1, CHST1, CHST9, CIDEB, CKLF, CKS2, CLDN20, CLEC3B, CLIC4, CMA1, CMTR1, COL11A1, COL14A1, COL19A1, COL2A1, COL6A3, COL6A6, COL8A1, COMMD7,
COQ8B, CORO1A, COX6B2, CP, CPA6, CPE, CPEB4, CRB1, CRB3, CREB3L2, CRIP1, CRYBB3, CSF1, CSF2, CSGALNACT1, CSMD3, CTDSP1, CTNNBIP1, CTRB1, CTRB2, CX3CL1, CXADR, CXCL1, CXCL2, CXCL3,
CXCL5, CXCL6, CXCR5, CXXC5, CYB5R2, CYP19A1, CYP1B1, CYP26B1, CYP2B6, CYP3A43, CYP3A5, DAPK1, DAZ1, DAZ2, DAZ3, DAZ4, DAZL, DCHS2, DCLK2, DCN, DCP2, DDIT4, DDX43, DEF6, DEFB109B,
DEFB126, DEFB131A, DEFB131B, DENND1B, DHCR7, DHRS11, DIPK2A, DLL1, DLL4, DLX4, DMBT1, DMTN, DNAH7, DNAJC5, DNALI1, DOK7, DRD3, DSC2, DSEL, DTD1, DUOX2, DUSP3, DUSP4, DYNLRB1, DYNLRB2,
DZIP3, EDIL3, EEF1A2, EEF2KMT, EEIG1, EEIG2, EFEMP1, EFNB3, EGF, EGFL7, EGLN3, ELFN1, ELMOD1, ELOVL7, EMID1, ENPP2, ENTREP2, EPAS1, EPCAM, EPHA4, EPHA6, EPHB3, EPN3, EPPK1, EPS8,
ERCC5, EREG, ERGIC2, ERICH6, ERO1A, ESPN, ESPNL, ETNK1, ETNK2, EVX1, EXO5, EXTL2, F13A1, F5, FAHD2A, FAHD2B, FAM13C, FAM151A, FAM174A, FAM43B, FAM86B1, FAM86B2, FAT2, FBLN2, FER1L6,
FFAR4, FGF7, FGFBP1, FGFR1, FGFR3, FIBIN, FKBP11, FMN2, FOXE3, FOXG1, FOXP2, FOXRED2, FPR1, FSBP, FSTL5, FXYD3, FXYD6, FXYD6P3, FYB1, FZD1, FZD4, GAB2, GAB4, GABRA3, GABRG1,
GALNT10, GALNT15, GALNT4, GALNT5, GALNT9, GALNTL6, GAP43, GASK1B, GATA3, GBP1, GBP2, GBP3, GCDH, GCG, GDF6, GJA1, GJB2, GLIPR1L2, GLRX2, GMNC, GNG8, GPC4, GPM6A, GPR141, GPR160,
GPR35, GPR65, GPR84, GPR88, GPRASP2, GPSM1, GPX2, GRAMD1C, GRIK2, GRIN2B, GSTT2, GSTT2B, GTF2F2, GTF2H2, GTF2H2C, GTF2H2C_2, GTPBP6, GUCY2D, GYPC, H2AC18, H2AC19, H4C1, H4C11, H4C12, H4C13,
H4C14, H4C15, H4C16, H4C2, H4C3, H4C4, H4C5, H4C6, H4C8, H4C9, HAS1, HCFC1R1, HECW1, HEPHL1, HEXD, HEY2, HINT3, HLA-DRB1, HLA-DRB3, HLA-DRB4, HLA-DRB5, HMCN1, HNRNPLL, HORMAD2, HOXA1,
HOXA10, HOXA13, HOXB2, HOXC11, HPGD, HPX, HR, HS1BP3, HSD17B3, HSF4, HSPB9, IDH2, IFI35, IFI44, IFITM1, IFITM10, IFITM2, IFITM3, IGF2, IGFBP4, IGFBP5, IGSF1, IKZF2, IL10, IL12RB1,
IL17RC, IL19, IL33R, IL36G, IL36RN, IL7R, ILKAP, INHBA, INKA1, INSYN1, IRAK4, IRF8, IRGM, ITGA11, ITGB5, ITGB6, ITGB8, ITPKB, JDP2, KCND2, KCNJ12, KCNJ16, KCNJ18, KCNJ2, KCNJ4,
KCNJ5, KCNK2, KCNN3, KCNQ1, KCNT2, KCTD10, KCTD4, KIAA0319, KIF16B, KIF26A, KLF12, KLHDC8B, KLK10, KMO, KRT23, LACC1, LAMA5, LAMC2, LANCL3, LCMT1, LCN2, LCT, LGALS4, LHFPL2, LHPP,
LHX6, LHX9, LIN7C, LINGO2, LIPA, LIPC, LIPG, LMAN1, LPAR1, LPAR4, LPAR5, LRATD1, LRATD2, LRRC2, LRRC47, LRRC63, LRRK2, LRRN1, LRRN2, LRRN3, LRTM1, LSMEM2, LTBP1, LUM, LY96,
MAF, MAGEB6, MAGEB6B, MAJIN, MAML2, MAP1LC3B, MAP1LC3B2, MAP2, MARCKSL1, MAST3, MBLAC2, MCUB, MDK, MEF2B, MEF2C, MEFV, MEGF6, MERTK, METTL23, MGAM, MGARP, MGST1, MGST2, MILR1, MLXIP,
MLYCD, MMGT1, MMP7, MOB3B, MOV10L1, MR1, MRM1, MT1X, MT2A, MTNR1B, MUC13, MUC2, MUC5AC, MUC5B, MUSK, MYB, MYCL, MYCLP1, MYCN, MYL9, MYOM1, MYPN, MYRIP, NACC2, NAPSA,
NAT1, NAT2, NATD1, NCMAP, NCR1, NDN, NDNF, NDUFAF4, NEURL1B, NFASC, NHLRC1, NID2, NIM1K, NINJ2, NIPAL3, NKD1, NME3, NMNAT2, NNMT, NOD2, NOX4, NOXO1, NPNT, NR2E1, NR4A3,
NR5A2, NRBP2, NRG1, NRK, NT5C1B, NT5C1B-RDH14, NTRK2, NUCB1, NUPR1, NYNRIN, OGDHL, OLFML3, OMD, OPLAH, OPN5, OPRK1, OR10A4, OR1J1, OR4F15, OSR1, OSR2, OTOGL, OTUD5, OVOL1, OXTR,
PABIR3, PAPSS2, PARM1, PATE3, PBXIP1, PCBP3, PCDH11X, PCDH11Y, PCDHA10, PCDHA13, PCDHGA3, PCP4, PDE3B, PDE6C, PDGFRB, PDGFRL, PDIA2, PDK4, PDSS2, PDZK1IP1, PEAK1, PGM5, PHEX, PHGR1, PHYHD1,
PIAS4, PIERCE1, PIF1, PIGR, PIK3R1, PIP5K1B, PITPNM2, PITX2, PKNOX2, PKP1, PLA2G4F, PLAGL1, PLB1, PLBD1, PLCL1, PLEKHA4, PLEKHB1, PLEKHJ1, PLXNA2, PLXNA4, PNPLA1, POC1B-GALNT4, POMK, POU2AF1, POU3F1,
POU3F2, PPARG, PPFIA2, PPIF, PPP1R1A, PRMT6, PRMT8, PRPH2, PRR16, PRSS1, PRSS2, PRSS3, PRSS35, PRSS3P2, PSG1, PSG3, PSG4, PSG6, PSG7, PSG8, PSG9, PSMA6, PSMB8, PSMB9, PTGFR,
PTK2B, PTK7, PTPN6, PTPRT, RAB10, RAB28, RAB36, RAB3C, RAB43, RAD51AP2, RALGPS2, RANBP3L, RARG, RARRES2, RASL10B, RBP2, REG4, REPS2, RET, REX1BD, RFPL1, RFPL2, RFPL3, RFPL4A, RFPL4AL1,
RGS6, RHOU, RHPN1, RIBC2, RILP, RIMBP3, RIMBP3B, RIMBP3C, RIMS1, RIMS3, RIN1, RIOX1, RMI2, RNF133, RNF170, RNF180, RNF208, ROBO2, RORB, RPGRIP1, RPL22L1, RPS6KA2, RSPH1, RTL3, RTL8A,
RTL8B, RTL8C, RTN3, RTP4, RUBCNL, RUMY1, RUMY2, RUMY3, RUMY4, RYK, RYR2, S100A5, SAA1, SAA2, SACM1L, SAMD14, SAMD5, SAMTOR, SAP18, SCARF2, SCG5, SCN3B, SCRG1, SCT, SEBOX,
SECTM1, SELENBP1, SEMA3C, SEMA3E, SEMA3F, SEMA4C, SERF1A, SERF1B, SERINC5, SERPINA1, SESN2, SESN3, SEZ6L2, SGIP1, SGPL1, SGPP2, SH2D1A, SH3BGR, SH3PXD2A, SHANK2, SHANK3, SHC4, SIPA1, SKAP1, SKOR1,
SLAMF7, SLC10A4, SLC12A2, SLC14A1, SLC16A6, SLC1A4, SLC22A23, SLC25A29, SLC26A7, SLC26A8, SLC2A4, SLC2A5, SLC35F4, SLC38A10, SLC40A1, SLC44A3, SLC45A3, SLC4A4, SLC5A10, SLC7A11, SLC7A2, SLC7A9, SLC9A3, SLCO4C1, SLIT2,
SLITRK4, SLX1A, SLX1B, SMCO3, SMIM18, SMIM20, SMPX, SNPH, SNRPB2, SNX15, SOAT1, SOBP, SOCS2, SOWAHD, SOX10, SOX13, SOX30, SPIRE2, SPTLC3, SQOR, SRGAP2, SRGAP3, SRL, SSUH2, ST3GAL1,
ST8SIA4, STAT5A, STEAP1, STEAP1B, STIMATE, STXBP6, SYNPO2, SYT12, SYT16, SYTL2, TAL2, TAPBP, TAS2R19, TAS2R20, TAS2R30, TAS2R31, TAS2R33, TAS2R36, TAS2R4, TAS2R43, TAS2R45, TAS2R46, TAS2R50, TBC1D16, TBC1D22A,
TBX20, TBX3, TCEANC, TCN2, TCP11L2, TECTA, TENM1, TENT5A, TERB1, TEX19, TEX46, TFEC, TFR2, TGFB2, TGFBR3, TGM2, THBS1, THPO, THRB, TIGIT, TJP3, TLR2, TMC1, TMC4, TMED7,
TMED7-TICAM2, TMEM100, TMEM101, TMEM150A, TMEM163, TMEM178B, TMEM182, TMEM216, TMEM229B, TMEM231, TMEM253, TMEM256, TMEM26, TMEM47, TMEM60, TMEM65, TMPRSS15, TMPRSS2, TNC, TNFAIP2, TNFAIP6, TNIP3, TNK1, TNS1, TOX2,
TPTE, TPTE2, TRERF1, TRIM31, TRIM36, TRPC6, TRPM3, TSLP, TSPAN1, TSPAN13, TSPOAP1, TSPYL1, TSPYL6, TTC19, TTC29, TUB, TVP23B, TVP23C, TVP23C-CDRT4, TXNIP, U2AF1, UBE2D1, UBE2L6, UGT3A1, UGT3A2,
UNC13A, UNC5B, UPK3BL1, UPP2, USP12, USP2, UXS1, VAMP8, VANGL1, VANGL2, VAX2, VCAM1, VGLL4, VILL, VMA21, VPS26A, VSNL1, VXN, WBP1L, WDR82, WDR93, WNT10B, WNT5A, WNT5B, WNT7B,
YIPF4, ZBBX, ZBED3, ZBTB10, ZBTB32, ZBTB42, ZFP14, ZFPM1, ZIC2, ZMAT5, ZNF385B, ZNF486, ZNF493, ZNF506, ZNF518A, ZNF521, ZNF569, ZNF580, ZNF600, ZNF679, ZNF709, ZNF722, ZNF735, ZNF880

Set: PMC8948260-41467 2022 29000 MOESM6 ESM.xlsx-Supplementary Table 3-Down-Regulated Genes In K1 Cells
Study: PMC8948260
